Organism: Homo sapiens
Source: miEAA, miRPathDB Reactome mature

microRNAs (5):
hsa-miR-130a-3p hsa-miR-181c-5p hsa-miR-202-5p hsa-miR-33a-3p hsa-miR-590-5p

microRNA set: TGFBR1 LBD Mutants in Cancer
